Disease: spastic ataxia 3
Species: Drosophila melanogaster
Database: Alliance of Genome Resources disease annotations
Description: A spastic ataxia that is characterized by cerebellar ataxia, spasticity, hyperreflexia, urinary urgency and dysarthria, has material basis in homozygous or compound heterozygous complex genomic rearrangements involving the MARS2 gene on chromosome 2q33.
Identifier: DOID:0050942
Synonyms: ARSAL; autosomal recessive spastic ataxia; Autosomal Recessive Spastic Ataxia With Leukoencephalopathy; spastic ataxia 3, autosomal recessive; SPAX3
Parent terms: is a autosomal recessive disease; is a spastic ataxia; is a hereditary spastic paraplegia; is a Leukoencephalopathies
Evidence codes: IEA electronic annotation

Associated genes (1):
- MetRS-m (Methionyl-tRNA synthetase, mitochondrial): implicated via orthology, IEA based on MARS2 (Hsa)
